brain stem glioma
Xenopus tropicalis, Alliance of Genome Resources disease annotations

A brain stem cancer that is characterized by mass lesion of the brainstem, associated cranial nerve nuclei and long tracts, has material basis in abnormally proliferating cells, derives from glial cells.

Identifier: DOID:4202
Synonyms: brainstem neuroglial tumor
Parent terms: is a brain glioma; is a high grade glioma; is a brain stem cancer
Evidence codes: IEA electronic annotation

Associated genes (1):
- pdgfra (platelet derived growth factor receptor alpha): marker via orthology, IEA based on PDGFRA (Hsa)
